Organism: Homo sapiens
Source: miEAA, miRTarBase mature

microRNAs (39):
- hsa-miR-3648
- hsa-miR-542-5p
- hsa-miR-6777-5p
- hsa-miR-4640-5p
- hsa-miR-486-3p
- hsa-miR-6827-5p
- hsa-miR-4476
- hsa-miR-1908-5p
- hsa-miR-7845-5p
- hsa-miR-6869-3p
- hsa-miR-6787-5p
- hsa-miR-3184-5p
- hsa-miR-4755-3p
- hsa-miR-6738-5p
- hsa-miR-6734-5p
- hsa-miR-423-5p
- hsa-miR-4726-5p
- hsa-miR-3929
- hsa-miR-371b-3p
- hsa-miR-663a
- hsa-miR-5007-5p
- hsa-miR-4706
- hsa-miR-6847-5p
- hsa-miR-1914-3p
- hsa-miR-1343-5p
- hsa-miR-4313
- hsa-miR-5194
- hsa-miR-3202
- hsa-miR-939-5p
- hsa-miR-4779
- hsa-miR-6805-5p
- hsa-miR-211-3p
- hsa-miR-6889-5p
- hsa-miR-3141
- hsa-miR-7160-5p
- hsa-miR-4478
- hsa-miR-4749-5p
- hsa-miR-6876-5p
- hsa-miR-516a-5p

microRNA set: ZNF787
